Organism: Pseudomonas aeruginosa PAO1
Source: Gene Ontology annotations
Aspect: cellular component
Evidence codes: IEA electronic annotation

Genes annotated directly: located in, IEA (18):
- flgB (flagellar basal-body rod protein FlgB)
- flgC
- flgE (flagellar hook protein FlgE)
- flgF
- flgG
- flgH
- flgI
- fliE (flagellar hook-basal body complex protein FliE)
- fliF (flagellar MS-ring protein)
- fliG (flagellar motor switch protein FliG)
- fliM (flagellar motor switch protein FliM)
- fliN (flagellar motor switch protein FliN)
- fliO (flagellar protein FliO)
- fliP (flagellar biosynthesis protein FliP)
- fliQ (flagellar biosynthesis protein FliQ)
- fliR (flagellar biosynthesis protein FliR)
- PA1442
- PA5233

Further genes annotated to more specific terms (3):
- motA (flagellar motor protein MotA)
- motB (flagellar motor protein MotB)
- motC (flagellar motor protein)

GO term: bacterial-type flagellum basal body
One of the three major substructures of the bacterial-type flagellum, the basal body is embedded in the cell envelope (the plasma membrane, peptidoglycan cell wall, and, if one is present, the outer membrane); it houses the secretion apparatus that exports the more distal components and the flagellar motor.
Identifier: GO:0009425
Synonyms: flagellin-based flagellum basal body
Parent terms: is a cellular anatomical structure; part of bacterial-type flagellum
Child terms with annotated genes: bacterial-type flagellum basal body, MS ring (1); bacterial-type flagellum basal body, rod (6); bacterial-type flagellum motor (3)
